Organism: Homo sapiens
Source: Enrichr library Rummagene kinases
Set type: gene sets mined from supplementary tables of open-access papers
Resource: https://rummagene.com/

Genes (70):
SULF2, GJA1, S100A9, MXD4, SBK1, SLC22A23, TMPRSS2, HOXC13, FZD2, SPSB1, KLK5, INKA1, NXN, IFI27L1, S100A8, CHD5, TAGLN, TOX2, CTSH, APCDD1, RAB7B, KRT1, COL4A6, ZBTB46, AKR1B10,
EGR1, FBN2, CACNB3, IFI27L2, HOMER3, TEAD2, SUN2, KRT23, IRF9, ACTG2, UGT1A6, LGALS7B, STAT4, CAV1, CRISPLD2, AKR1B15, FAM171A1, LMO4, PFKFB3, ACTA2, KRT16, CA12, PALLD, MGP, PLSCR3,
CTDSPL, BCL11B, TSPAN5, VASH1, VANGL2, EPHA4, KCNH3, ARHGEF19, IFI27, RASSF2, PDE9A, SLC31A2, KRTDAP, TUBB6, LGALS7, SFN, KRT5, SLC66A2, SLC7A8, SMARCD3

Gene set: PMC3728357-pone.0070096.s007.xlsx-Sheet1-Table S6 Overlapping Downregulated Differentially Expressed Genes Induced By SRC-2 shRNA And cAMP FC 1 3 Q-Value 0 SRC
Study: PMC3728357
